Organism: Homo sapiens
Source: Enrichr library Elsevier Pathway Collection
Set type: genes taking part in a curated pathway
Resource: http://www.transgene.ru/disease-pathways/

Genes (18):
CHUK, MMP2, NFKBIA, BCL2, VEGFA, MAPK14, MAPK1, MAPK3, OLR1, MMP9, REL, CCND2, RELA, NFKB1, TNFAIP3, BCL2A1, NFKB2, IKBKB

Gene list: Oxidized LDL/OLR1 Activates Cell Proliferation in Cancer
